# poly(G) binding

Organism: Homo sapiens
Source: Harmonizome dataset GO Molecular Function Annotations 2025
Set type: molecular function
Association: gene-molecular function associations from curated gene annotations
Measurement: association by literature curation

Interacting selectively and non-covalently with a sequence of guanine residues in an RNA molecule. (Gene Ontology, GO_0034046)

Genes (8):
ATXN1, DAZAP1, FMR1, HNRNPDL, HNRNPU, MCRS1, PATL1, PNPT1

Link: http://amigo.geneontology.org/amigo/term/GO:0034046
